Organism: Gallus gallus
Source: miEAA, miRBase Seed family mature

microRNAs (1):
gga-miR-12277-5p

microRNA set: GACGGGG
